# laminin-521 trimer

Organism: Danio rerio
Source: Gene Ontology annotations
Aspect: cellular component
Evidence codes: IEA electronic annotation

A laminin complex composed of alpha5, beta2 and gamma1 polypeptide chains.

Genes annotated directly (1):
- lama5 (laminin subunit alpha 5): part of, IEA

Identifier: GO:0043260
Synonyms: laminin-11 complex; laminin-521 complex
Parent terms: is a laminin trimer
